Tandutinib
Homo sapiens, DSigDB

Evidence: PubChem bioassay activity

Targets (7):
- CSF1R (colony stimulating factor 1 receptor): 4.9 uM
- FLT3 (fms related receptor tyrosine kinase 3): 3.0 uM; None 9.1 uM
- KIT (KIT proto-oncogene, receptor tyrosine kinase): 2.7 uM; None 3.8 uM
- NFE2L2 (NFE2 like bZIP transcription factor 2): Ratio Potency (uM) 26.6011 uM
- PDGFRA (platelet derived growth factor receptor alpha): 2.4 uM
- PDGFRB (platelet derived growth factor receptor beta): 4.5 uM
- TDP1 (tyrosyl-DNA phosphodiesterase 1): Potency 21.136 uM
